# PMC3025384__F3

Organism: Homo sapiens
Source: Harmonizome dataset PFOCR Pathway Figure Associations 2024
Set type: pathway
Association: protein-pathway associations extracted from figures in published literature
Measurement: association by literature curation

Wnt signaling plays central role in embryogenesis and human diseases including cancers (Pathway Figure Optical Character Recognition, )

Genes (13):
- ATF2 (activating transcription factor 2)
- BAD (BCL2 associated agonist of cell death)
- BAX (BCL2 associated X, apoptosis regulator)
- BCL2 (BCL2 apoptosis regulator)
- CTNNB1 (catenin beta 1)
- EGFR (epidermal growth factor receptor)
- ELK1 (ETS transcription factor ELK1)
- JUN (Jun proto-oncogene, AP-1 transcription factor subunit)
- MYC (MYC proto-oncogene, bHLH transcription factor)
- TBP (TATA-box binding protein)
- TRADD (TNFRSF1A associated via death domain)
- TRAF2 (TNF receptor associated factor 2)
- TRAF6 (TNF receptor associated factor 6)

Study: PMC3025384
Link: https://pfocr.wikipathways.org/figures/PMC3025384__F3.html
